Organism: Caenorhabditis elegans
Source: Gene Ontology annotations
Aspect: biological process
Evidence codes: IMP mutant phenotype

Genes annotated directly (1):
- lea-1 (Plant Late Embryo Abundant (LEA) related): involved in, IMP PMID:15527756

GO term: response to desiccation
Any process that results in a change in state or activity of a cell or an organism (in terms of movement, secretion, enzyme production, gene expression, etc.) as a result of a desiccation stimulus, extreme dryness resulting from the prolonged deprivation of water.
Identifier: GO:0009269
Parent terms: is a response to water deprivation
